Organism: Sus scrofa
Source: Gene Ontology annotations
Aspect: molecular function
Evidence codes: IBA biological aspect of ancestor; IEA electronic annotation

Genes annotated directly (1):
- AVP: enables, IBA; IEA

GO term: V1A vasopressin receptor binding
Binding to a V1A vasopressin receptor.
Identifier: GO:0031894
Parent terms: is a vasopressin receptor binding
